microRNA set: B cell receptor signaling pathway
Species: Homo sapiens
Database: miEAA, KEGG mature

microRNAs (1298):
hsa-miR-3976, hsa-miR-1288-5p, hsa-miR-193b-5p, hsa-miR-3912-5p, hsa-miR-6787-3p, hsa-miR-548ap-5p, hsa-miR-377-5p, hsa-miR-1277-5p, hsa-miR-6743-3p, hsa-miR-8082, hsa-miR-6846-3p, hsa-miR-128-3p, hsa-miR-2278, hsa-miR-4779, hsa-miR-4269, hsa-miR-6726-5p, hsa-miR-335-5p, hsa-miR-519d-3p, hsa-miR-3941, hsa-miR-515-5p, hsa-miR-4436a, hsa-miR-8485, hsa-miR-744-3p, hsa-miR-367-5p, hsa-miR-4755-3p,
hsa-miR-6743-5p, hsa-miR-6780a-3p, hsa-miR-324-3p, hsa-miR-6509-3p, hsa-miR-136-5p, hsa-miR-4295, hsa-miR-149-3p, hsa-miR-488-5p, hsa-miR-7515, hsa-miR-1304-3p, hsa-miR-3915, hsa-miR-4723-3p, hsa-miR-449c-5p, hsa-miR-29b-3p, hsa-miR-10a-3p, hsa-miR-558, hsa-miR-6884-5p, hsa-miR-4473, hsa-miR-6073, hsa-miR-215-5p, hsa-miR-4632-3p, hsa-miR-376a-3p, hsa-miR-6500-3p, hsa-miR-6739-5p, hsa-miR-340-5p,
hsa-miR-6746-5p, hsa-miR-8054, hsa-miR-3922-5p, hsa-miR-616-5p, hsa-miR-4261, hsa-miR-3613-3p, hsa-miR-490-5p, hsa-miR-320b, hsa-miR-1470, hsa-miR-187-5p, hsa-miR-29c-3p, hsa-miR-7851-3p, hsa-miR-7706, hsa-miR-708-5p, hsa-miR-4455, hsa-miR-148a-3p, hsa-miR-4282, hsa-miR-4706, hsa-miR-378g, hsa-miR-6732-3p, hsa-miR-516b-3p, hsa-miR-1285-3p, hsa-miR-25-3p, hsa-miR-4778-3p, hsa-miR-526a-5p,
hsa-miR-371b-3p, hsa-miR-4645-5p, hsa-miR-3160-3p, hsa-miR-222-3p, hsa-miR-548ah-3p, hsa-miR-6088, hsa-miR-3148, hsa-miR-5189-3p, hsa-miR-4789-3p, hsa-miR-1-3p, hsa-miR-133a-3p, hsa-miR-134-5p, hsa-miR-6859-3p, hsa-miR-1266-5p, hsa-miR-30c-5p, hsa-miR-548bb-3p, hsa-miR-1180-5p, hsa-miR-1202, hsa-miR-5585-3p, hsa-miR-6786-5p, hsa-miR-1226-5p, hsa-miR-100-5p, hsa-let-7f-2-3p, hsa-miR-92a-2-5p, hsa-miR-6857-5p,
hsa-miR-193b-3p, hsa-miR-4691-3p, hsa-miR-3160-5p, hsa-miR-1248, hsa-miR-202-3p, hsa-miR-548av-5p, hsa-miR-19a-3p, hsa-miR-4682, hsa-miR-1908-5p, hsa-miR-451b, hsa-miR-3674, hsa-miR-628-5p, hsa-miR-548d-5p, hsa-miR-30b-3p, hsa-miR-5683, hsa-miR-6812-5p, hsa-miR-19b-2-5p, hsa-miR-3178, hsa-miR-103a-2-5p, hsa-miR-6759-5p, hsa-miR-346, hsa-miR-7110-3p, hsa-miR-937-5p, hsa-miR-769-5p, hsa-miR-376c-3p,
hsa-miR-4755-5p, hsa-miR-20b-5p, hsa-miR-3175, hsa-miR-4314, hsa-miR-6770-3p, hsa-miR-4724-5p, hsa-miR-942-5p, hsa-miR-451a, hsa-miR-4325, hsa-miR-591, hsa-miR-513c-3p, hsa-miR-449b-3p, hsa-miR-4676-5p, hsa-miR-885-5p, hsa-miR-649, hsa-miR-548l, hsa-miR-506-5p, hsa-let-7d-5p, hsa-miR-4317, hsa-miR-5590-3p, hsa-miR-6511a-5p, hsa-miR-4671-5p, hsa-miR-4753-5p, hsa-miR-4801, hsa-miR-1185-1-3p,
hsa-miR-514b-3p, hsa-miR-6789-3p, hsa-miR-6791-3p, hsa-miR-6513-3p, hsa-miR-8080, hsa-miR-590-3p, hsa-miR-501-5p, hsa-miR-4662a-5p, hsa-miR-578, hsa-miR-518c-5p, hsa-miR-3924, hsa-miR-3681-3p, hsa-miR-548d-3p, hsa-miR-216b-5p, hsa-miR-6508-3p, hsa-miR-939-5p, hsa-miR-330-5p, hsa-miR-5591-5p, hsa-miR-378i, hsa-miR-3692-5p, hsa-miR-181c-5p, hsa-miR-4492, hsa-miR-2682-5p, hsa-miR-7151-3p, hsa-miR-520a-5p,
hsa-miR-1910-3p, hsa-miR-518e-5p, hsa-miR-3155a, hsa-miR-423-3p, hsa-miR-193a-3p, hsa-miR-338-3p, hsa-miR-6786-3p, hsa-miR-642b-3p, hsa-miR-548as-5p, hsa-miR-5006-3p, hsa-miR-4264, hsa-miR-7854-3p, hsa-miR-30b-5p, hsa-miR-627-5p, hsa-miR-4290, hsa-miR-877-3p, hsa-miR-422a, hsa-miR-3916, hsa-miR-27a-5p, hsa-miR-1225-3p, hsa-miR-7160-5p, hsa-miR-3192-3p, hsa-miR-130b-3p, hsa-miR-1199-3p, hsa-miR-378e,
hsa-miR-2115-5p, hsa-miR-6869-5p, hsa-miR-548ah-5p, hsa-miR-3153, hsa-miR-2110, hsa-miR-924, hsa-miR-5700, hsa-miR-548aq-3p, hsa-miR-2681-5p, hsa-miR-367-3p, hsa-miR-4731-3p, hsa-miR-770-5p, hsa-miR-514a-3p, hsa-miR-143-5p, hsa-miR-331-3p, hsa-miR-3156-5p, hsa-miR-6748-5p, hsa-miR-5582-5p, hsa-miR-4433a-3p, hsa-miR-5702, hsa-miR-221-5p, hsa-miR-647, hsa-miR-3622b-5p, hsa-miR-17-5p, hsa-miR-6782-5p,
hsa-miR-6516-3p, hsa-miR-642a-5p, hsa-miR-4722-3p, hsa-miR-4710, hsa-miR-143-3p, hsa-miR-5699-5p, hsa-miR-374a-5p, hsa-miR-365a-3p, hsa-miR-18a-3p, hsa-miR-200c-3p, hsa-let-7g-5p, hsa-miR-603, hsa-miR-4739, hsa-miR-1268a, hsa-miR-1255b-5p, hsa-miR-15b-5p, hsa-miR-564, hsa-miR-548bb-5p, hsa-miR-6124, hsa-miR-6824-3p, hsa-miR-6760-5p, hsa-miR-499b-3p, hsa-miR-181d-5p, hsa-miR-181b-3p, hsa-miR-9-3p,
hsa-miR-4531, hsa-miR-6783-5p, hsa-miR-6086, hsa-miR-3170, hsa-miR-487a-3p, hsa-miR-526b-3p, hsa-miR-7109-5p, hsa-miR-4524a-5p, hsa-miR-190a-3p, hsa-miR-658, hsa-miR-124-3p, hsa-let-7a-5p, hsa-miR-935, hsa-miR-1207-3p, hsa-miR-608, hsa-miR-3689c, hsa-miR-3664-5p, hsa-miR-6514-5p, hsa-miR-34c-5p, hsa-miR-4671-3p, hsa-miR-3154, hsa-miR-3650, hsa-miR-1178-5p, hsa-miR-6742-3p, hsa-miR-3649,
hsa-miR-6825-5p, hsa-miR-455-5p, hsa-miR-519e-5p, hsa-miR-5196-3p, hsa-miR-1200, hsa-miR-5698, hsa-miR-3161, hsa-miR-185-3p, hsa-miR-652-3p, hsa-miR-8084, hsa-miR-1226-3p, hsa-miR-3927-5p, hsa-miR-450a-2-3p, hsa-miR-3130-5p, hsa-miR-5089-3p, hsa-miR-338-5p, hsa-miR-328-5p, hsa-miR-6771-5p, hsa-miR-1827, hsa-miR-4493, hsa-miR-96-5p, hsa-miR-765, hsa-miR-6824-5p, hsa-miR-3173-3p, hsa-miR-409-5p,
hsa-miR-30d-3p, hsa-miR-10b-3p, hsa-miR-642a-3p, hsa-miR-296-3p, hsa-miR-6835-3p, hsa-miR-766-3p, hsa-miR-6807-5p, hsa-miR-4643, hsa-miR-586, hsa-miR-339-3p, hsa-miR-1207-5p, hsa-miR-6808-3p, hsa-miR-6794-3p, hsa-miR-5703, hsa-miR-6770-5p, hsa-miR-3123, hsa-miR-337-3p, hsa-miR-499a-5p, hsa-miR-6779-3p, hsa-miR-204-3p, hsa-miR-5197-5p, hsa-miR-6880-5p, hsa-miR-668-3p, hsa-miR-6832-5p, hsa-miR-4508,
hsa-miR-4728-5p, hsa-miR-513a-3p, hsa-miR-624-3p, hsa-miR-4732-5p, hsa-miR-7152-5p, hsa-miR-6890-3p, hsa-miR-23b-5p, hsa-miR-495-5p, hsa-miR-6809-3p, hsa-miR-6769b-3p, hsa-miR-424-5p, hsa-miR-93-3p, hsa-miR-138-1-3p, hsa-miR-654-3p, hsa-miR-508-3p, hsa-miR-6794-5p, hsa-miR-4742-3p, hsa-miR-361-5p, hsa-miR-33a-3p, hsa-miR-4680-3p, hsa-miR-6747-5p, hsa-miR-92b-3p, hsa-miR-106a-5p, hsa-miR-6842-3p, hsa-miR-541-3p,
hsa-miR-125b-2-3p, hsa-miR-188-5p, hsa-miR-4685-5p, hsa-miR-7856-5p, hsa-miR-7111-3p, hsa-miR-5587-3p, hsa-miR-1229-5p, hsa-miR-6888-5p, hsa-miR-574-3p, hsa-miR-1321, hsa-miR-122-5p, hsa-miR-2861, hsa-miR-545-3p, hsa-miR-3127-5p, hsa-miR-6499-5p, hsa-miR-200a-3p, hsa-miR-2115-3p, hsa-miR-548av-3p, hsa-miR-374b-5p, hsa-miR-4695-3p, hsa-miR-4786-5p, hsa-miR-4720-3p, hsa-miR-4300, hsa-miR-4311, hsa-miR-3152-3p,
hsa-miR-5006-5p, hsa-miR-1249-3p, hsa-miR-3929, hsa-miR-5088-3p, hsa-miR-4797-5p, hsa-miR-5697, hsa-miR-4762-3p, hsa-miR-4267, hsa-miR-24-3p, hsa-miR-552-5p, hsa-miR-4287, hsa-miR-5685, hsa-miR-1281, hsa-miR-4784, hsa-miR-8072, hsa-miR-3960, hsa-miR-2392, hsa-miR-301a-3p, hsa-miR-495-3p, hsa-miR-5589-5p, hsa-miR-5186, hsa-miR-30e-5p, hsa-miR-1296-5p, hsa-miR-4770, hsa-miR-301a-5p,
hsa-miR-4301, hsa-miR-877-5p, hsa-miR-6866-5p, hsa-miR-5588-3p, hsa-miR-1343-3p, hsa-miR-34b-5p, hsa-miR-5591-3p, hsa-miR-527, hsa-miR-6721-5p, hsa-miR-3135b, hsa-miR-6886-3p, hsa-miR-3133, hsa-miR-6856-3p, hsa-miR-4441, hsa-miR-409-3p, hsa-miR-4725-3p, hsa-miR-544b, hsa-miR-4660, hsa-miR-6871-5p, hsa-miR-665, hsa-miR-548x-3p, hsa-miR-655-3p, hsa-miR-28-5p, hsa-miR-8081, hsa-miR-3189-5p,
hsa-miR-377-3p, hsa-miR-181a-5p, hsa-miR-539-5p, hsa-miR-585-3p, hsa-miR-2114-3p, hsa-miR-3689d, hsa-miR-4774-5p, hsa-miR-10b-5p, hsa-miR-4516, hsa-miR-518d-5p, hsa-miR-744-5p, hsa-miR-548aj-5p, hsa-miR-363-3p, hsa-miR-3662, hsa-miR-548u, hsa-miR-6818-5p, hsa-miR-211-3p, hsa-miR-3199, hsa-miR-4478, hsa-miR-130b-5p, hsa-miR-6511a-3p, hsa-miR-1295b-5p, hsa-miR-633, hsa-miR-7113-5p, hsa-miR-3977,
hsa-miR-655-5p, hsa-miR-520g-5p, hsa-miR-5586-5p, hsa-miR-595, hsa-miR-6780a-5p, hsa-miR-3689a-3p, hsa-miR-5190, hsa-miR-761, hsa-miR-5010-3p, hsa-miR-6503-3p, hsa-miR-138-2-3p, hsa-miR-5197-3p, hsa-miR-1253, hsa-miR-4747-5p, hsa-miR-133b, hsa-miR-3690, hsa-miR-301b-5p, hsa-miR-301b-3p, hsa-miR-4718, hsa-miR-503-3p, hsa-miR-671-5p, hsa-miR-625-3p, hsa-miR-3925-5p, hsa-miR-193a-5p, hsa-miR-3920,
hsa-miR-939-3p, hsa-miR-548f-5p, hsa-miR-6511b-3p, hsa-miR-3928-3p, hsa-miR-7114-5p, hsa-miR-548h-5p, hsa-miR-192-3p, hsa-miR-4258, hsa-miR-29a-5p, hsa-miR-4802-3p, hsa-miR-297, hsa-miR-6740-5p, hsa-miR-99a-5p, hsa-miR-6737-5p, hsa-miR-6832-3p, hsa-miR-148b-3p, hsa-miR-30e-3p, hsa-miR-760, hsa-miR-520c-5p, hsa-miR-494-3p, hsa-miR-486-3p, hsa-miR-6881-3p, hsa-miR-298, hsa-miR-3622b-3p, hsa-miR-6756-3p,
hsa-miR-425-5p, hsa-miR-7107-5p, hsa-miR-6733-5p, hsa-miR-4634, hsa-miR-6130, hsa-miR-6854-3p, hsa-miR-3150a-3p, hsa-miR-206, hsa-miR-1246, hsa-miR-6763-5p, hsa-miR-199a-3p, hsa-miR-6849-5p, hsa-miR-526b-5p, hsa-miR-1233-3p, hsa-miR-4534, hsa-miR-629-3p, hsa-miR-4294, hsa-miR-6867-5p, hsa-miR-4254, hsa-miR-196b-3p, hsa-miR-4315, hsa-miR-524-3p, hsa-miR-4646-5p, hsa-miR-6084, hsa-miR-6784-5p,
hsa-miR-4743-5p, hsa-miR-3609, hsa-miR-891a-5p, hsa-miR-1276, hsa-miR-5001-5p, hsa-miR-4330, hsa-miR-6499-3p, hsa-miR-195-5p, hsa-miR-548w, hsa-miR-1912-3p, hsa-miR-6085, hsa-miR-548au-3p, hsa-miR-6855-5p, hsa-miR-4447, hsa-miR-34b-3p, hsa-miR-4735-5p, hsa-miR-4692, hsa-miR-205-5p, hsa-miR-378c, hsa-miR-16-1-3p, hsa-miR-2054, hsa-miR-4524b-5p, hsa-miR-548g-3p, hsa-miR-378d, hsa-miR-3134,
hsa-miR-7106-5p, hsa-miR-8077, hsa-miR-141-3p, hsa-miR-484, hsa-miR-6754-5p, hsa-miR-887-3p, hsa-miR-6852-5p, hsa-miR-362-3p, hsa-miR-30c-1-3p, hsa-miR-3664-3p, hsa-miR-4638-5p, hsa-miR-6816-3p, hsa-miR-361-3p, hsa-miR-374c-5p, hsa-miR-223-5p, hsa-miR-6849-3p, hsa-miR-4775, hsa-miR-5571-5p, hsa-miR-6894-5p, hsa-miR-154-3p, hsa-miR-3132, hsa-miR-5571-3p, hsa-miR-130a-3p, hsa-miR-6081, hsa-miR-3194-3p,
hsa-miR-4703-3p, hsa-miR-216a-3p, hsa-miR-4647, hsa-miR-6779-5p, hsa-miR-28-3p, hsa-miR-3670, hsa-miR-4436b-5p, hsa-miR-6780b-3p, hsa-miR-4722-5p, hsa-miR-6715a-3p, hsa-miR-4438, hsa-miR-524-5p, hsa-miR-3666, hsa-miR-6860, hsa-miR-6798-5p, hsa-miR-375-3p, hsa-miR-6728-3p, hsa-miR-519c-5p, hsa-miR-3927-3p, hsa-miR-302a-3p, hsa-miR-221-3p, hsa-miR-381-3p, hsa-miR-145-5p, hsa-miR-1468-3p, hsa-let-7i-5p,
hsa-miR-199b-5p, hsa-miR-520f-5p, hsa-miR-6831-5p, hsa-miR-129-1-3p, hsa-miR-448, hsa-miR-181b-5p, hsa-miR-4731-5p, hsa-miR-891a-3p, hsa-miR-548c-3p, hsa-miR-4476, hsa-miR-4500, hsa-miR-204-5p, hsa-miR-6793-5p, hsa-miR-5580-3p, hsa-miR-492, hsa-miR-4680-5p, hsa-miR-6516-5p, hsa-miR-4529-5p, hsa-miR-6506-5p, hsa-miR-3913-5p, hsa-miR-7-1-3p, hsa-miR-384, hsa-miR-335-3p, hsa-miR-30a-3p, hsa-miR-5587-5p,
hsa-miR-3689b-3p, hsa-miR-7150, hsa-miR-490-3p, hsa-miR-126-3p, hsa-miR-6507-5p, hsa-miR-455-3p, hsa-miR-6731-5p, hsa-miR-4524b-3p, hsa-miR-8065, hsa-miR-4649-3p, hsa-miR-4707-5p, hsa-miR-34a-5p, hsa-miR-3162-3p, hsa-miR-4514, hsa-miR-4753-3p, hsa-miR-487b-3p, hsa-miR-5196-5p, hsa-let-7a-3p, hsa-miR-6734-3p, hsa-miR-3937, hsa-miR-4257, hsa-miR-942-3p, hsa-miR-532-3p, hsa-miR-4756-5p, hsa-miR-6133,
hsa-miR-6797-5p, hsa-miR-4999-5p, hsa-miR-4279, hsa-miR-151a-5p, hsa-miR-6785-3p, hsa-miR-4757-3p, hsa-let-7c-5p, hsa-miR-4766-5p, hsa-miR-449b-5p, hsa-miR-584-5p, hsa-miR-6885-3p, hsa-miR-3911, hsa-miR-4659b-3p, hsa-miR-4793-5p, hsa-miR-6892-3p, hsa-miR-548j-5p, hsa-miR-6777-3p, hsa-miR-548ad-5p, hsa-miR-5000-3p, hsa-miR-6764-3p, hsa-miR-4666b, hsa-miR-5003-5p, hsa-miR-3667-3p, hsa-miR-613, hsa-miR-3191-5p,
hsa-miR-4685-3p, hsa-miR-423-5p, hsa-miR-7975, hsa-miR-6809-5p, hsa-miR-6864-5p, hsa-miR-4672, hsa-miR-6815-5p, hsa-miR-6513-5p, hsa-miR-1825, hsa-miR-449a, hsa-miR-548aj-3p, hsa-miR-3182, hsa-miR-1468-5p, hsa-miR-583, hsa-miR-6741-3p, hsa-miR-32-3p, hsa-miR-548am-5p, hsa-miR-3972, hsa-miR-411-5p, hsa-miR-637, hsa-miR-8053, hsa-miR-6830-5p, hsa-miR-1234-3p, hsa-miR-8070, hsa-miR-3925-3p,
hsa-miR-3163, hsa-miR-4689, hsa-miR-500a-3p, hsa-miR-4793-3p, hsa-miR-6819-5p, hsa-miR-137-3p, hsa-miR-4686, hsa-miR-520d-5p, hsa-miR-3616-5p, hsa-miR-3065-3p, hsa-miR-6891-3p, hsa-miR-559, hsa-miR-4490, hsa-miR-4690-3p, hsa-let-7b-3p, hsa-miR-4482-3p, hsa-miR-4253, hsa-miR-425-3p, hsa-miR-630, hsa-miR-548y, hsa-miR-6851-5p, hsa-miR-4309, hsa-miR-892b, hsa-miR-4675, hsa-miR-6885-5p,
hsa-miR-4741, hsa-miR-4783-5p, hsa-miR-6858-3p, hsa-miR-548ae-5p, hsa-miR-4310, hsa-miR-8085, hsa-miR-6732-5p, hsa-miR-3921, hsa-miR-7-5p, hsa-miR-4644, hsa-miR-7155-5p, hsa-miR-4667-3p, hsa-miR-650, hsa-miR-369-3p, hsa-miR-181b-2-3p, hsa-miR-6773-3p, hsa-miR-6802-5p, hsa-miR-6829-3p, hsa-miR-625-5p, hsa-miR-4721, hsa-miR-6791-5p, hsa-miR-486-5p, hsa-miR-7156-3p, hsa-miR-518a-5p, hsa-miR-4446-3p,
hsa-miR-1910-5p, hsa-miR-365a-5p, hsa-miR-519a-5p, hsa-miR-185-5p, hsa-miR-4468, hsa-miR-1208, hsa-miR-26b-5p, hsa-miR-656-3p, hsa-miR-483-3p, hsa-miR-1265, hsa-miR-493-3p, hsa-miR-146a-3p, hsa-miR-4758-3p, hsa-miR-3934-5p, hsa-miR-523-5p, hsa-miR-605-3p, hsa-miR-6828-5p, hsa-miR-6840-5p, hsa-miR-548h-3p, hsa-miR-32-5p, hsa-miR-3120-3p, hsa-miR-548ak, hsa-miR-513b-5p, hsa-miR-326, hsa-miR-324-5p,
hsa-miR-548ay-5p, hsa-miR-548o-5p, hsa-miR-342-5p, hsa-miR-520h, hsa-miR-450a-1-3p, hsa-miR-5582-3p, hsa-miR-922, hsa-miR-6090, hsa-miR-4639-3p, hsa-miR-1271-5p, hsa-miR-4423-5p, hsa-miR-575, hsa-miR-3185, hsa-miR-22-3p, hsa-miR-4324, hsa-miR-612, hsa-miR-548aq-5p, hsa-miR-7853-5p, hsa-miR-4670-3p, hsa-miR-210-3p, hsa-miR-6717-5p, hsa-miR-4530, hsa-miR-26a-5p, hsa-miR-2117, hsa-miR-532-5p,
hsa-miR-4733-3p, hsa-miR-99b-3p, hsa-miR-186-5p, hsa-miR-5692b, hsa-miR-873-3p, hsa-miR-4276, hsa-miR-27a-3p, hsa-miR-548g-5p, hsa-miR-6883-3p, hsa-miR-6866-3p, hsa-miR-875-3p, hsa-miR-6865-3p, hsa-miR-3936, hsa-miR-4740-3p, hsa-miR-3198, hsa-miR-4430, hsa-miR-7977, hsa-miR-654-5p, hsa-miR-769-3p, hsa-miR-762, hsa-miR-550a-3p, hsa-miR-4716-3p, hsa-miR-3125, hsa-miR-5010-5p, hsa-miR-6799-3p,
hsa-miR-203a-3p, hsa-miR-196a-3p, hsa-miR-199a-5p, hsa-miR-147a, hsa-miR-6862-5p, hsa-miR-890, hsa-miR-548an, hsa-miR-9-5p, hsa-miR-1289, hsa-let-7b-5p, hsa-miR-1224-3p, hsa-miR-3714, hsa-miR-211-5p, hsa-miR-3180-5p, hsa-miR-548v, hsa-miR-378h, hsa-miR-26a-1-3p, hsa-miR-105-5p, hsa-miR-644a, hsa-miR-142-3p, hsa-miR-485-5p, hsa-miR-1183, hsa-miR-5011-5p, hsa-miR-33a-5p, hsa-miR-106b-5p,
hsa-miR-382-3p, hsa-miR-548b-5p, hsa-miR-944, hsa-miR-4472, hsa-miR-3190-3p, hsa-miR-3124-3p, hsa-miR-541-5p, hsa-miR-892c-5p, hsa-miR-6758-5p, hsa-miR-5692a, hsa-miR-6827-5p, hsa-miR-3919, hsa-miR-6768-5p, hsa-miR-4480, hsa-miR-548az-5p, hsa-miR-7106-3p, hsa-miR-3192-5p, hsa-miR-4804-3p, hsa-miR-92b-5p, hsa-miR-548ab, hsa-miR-218-1-3p, hsa-miR-107, hsa-miR-522-5p, hsa-miR-4763-3p, hsa-miR-5581-3p,
hsa-miR-4719, hsa-miR-106a-3p, hsa-miR-151b, hsa-miR-6795-5p, hsa-miR-1193, hsa-miR-3126-5p, hsa-miR-518f-5p, hsa-miR-378b, hsa-miR-6799-5p, hsa-miR-1297, hsa-miR-493-5p, hsa-miR-1255a, hsa-miR-6865-5p, hsa-miR-3179, hsa-miR-302c-3p, hsa-miR-548j-3p, hsa-miR-6787-5p, hsa-miR-1252-3p, hsa-miR-302b-3p, hsa-miR-7162-5p, hsa-miR-184, hsa-miR-1908-3p, hsa-miR-4688, hsa-miR-4517, hsa-miR-516a-3p,
hsa-miR-18a-5p, hsa-miR-1292-3p, hsa-miR-6833-5p, hsa-miR-197-5p, hsa-miR-4432, hsa-miR-1537-5p, hsa-miR-499a-3p, hsa-miR-410-3p, hsa-miR-370-3p, hsa-miR-6126, hsa-miR-3691-3p, hsa-miR-5093, hsa-miR-30d-5p, hsa-miR-5692c, hsa-miR-548t-5p, hsa-miR-5189-5p, hsa-miR-194-5p, hsa-miR-10a-5p, hsa-miR-132-3p, hsa-miR-573, hsa-miR-15a-3p, hsa-miR-520g-3p, hsa-miR-6083, hsa-miR-548c-5p, hsa-miR-6716-5p,
hsa-miR-4306, hsa-miR-6856-5p, hsa-miR-4260, hsa-miR-548z, hsa-miR-4518, hsa-miR-129-5p, hsa-miR-3119, hsa-miR-489-3p, hsa-miR-6129, hsa-miR-5581-5p, hsa-miR-2113, hsa-miR-6893-3p, hsa-miR-6878-5p, hsa-miR-6508-5p, hsa-miR-19b-3p, hsa-miR-4726-5p, hsa-miR-3187-5p, hsa-miR-202-5p, hsa-miR-567, hsa-miR-125b-5p, hsa-miR-1303, hsa-miR-8073, hsa-miR-4653-5p, hsa-miR-4498, hsa-miR-30a-5p,
hsa-miR-6752-3p, hsa-miR-6720-5p, hsa-miR-3122, hsa-let-7f-5p, hsa-miR-548aw, hsa-miR-7109-3p, hsa-miR-373-3p, hsa-miR-2467-3p, hsa-miR-4278, hsa-miR-181a-2-3p, hsa-miR-938, hsa-miR-1244, hsa-miR-23a-3p, hsa-miR-223-3p, hsa-miR-1976, hsa-miR-6072, hsa-miR-4700-3p, hsa-miR-6872-3p, hsa-miR-3194-5p, hsa-miR-4708-5p, hsa-miR-6887-5p, hsa-miR-139-5p, hsa-miR-5007-5p, hsa-miR-1261, hsa-miR-23a-5p,
hsa-miR-4428, hsa-miR-4651, hsa-miR-642b-5p, hsa-miR-224-5p, hsa-miR-4519, hsa-miR-216b-3p, hsa-let-7e-5p, hsa-miR-19b-1-5p, hsa-miR-101-3p, hsa-miR-4659a-3p, hsa-miR-1913, hsa-miR-599, hsa-miR-4286, hsa-miR-378f, hsa-miR-6512-3p, hsa-miR-8067, hsa-miR-3155b, hsa-miR-548k, hsa-miR-6817-3p, hsa-miR-1343-5p, hsa-miR-548ac, hsa-miR-4714-3p, hsa-miR-433-3p, hsa-miR-29b-1-5p, hsa-miR-4640-5p,
hsa-miR-7847-3p, hsa-miR-7157-5p, hsa-miR-4668-5p, hsa-miR-101-5p, hsa-miR-92a-3p, hsa-miR-300, hsa-miR-103a-3p, hsa-miR-4781-3p, hsa-miR-4777-3p, hsa-miR-648, hsa-miR-200b-3p, hsa-miR-6733-3p, hsa-miR-7114-3p, hsa-miR-548n, hsa-miR-19a-5p, hsa-miR-124-5p, hsa-miR-1306-5p, hsa-miR-519b-5p, hsa-miR-6079, hsa-miR-93-5p, hsa-miR-4434, hsa-miR-520f-3p, hsa-miR-4704-5p, hsa-miR-6873-3p, hsa-miR-512-3p,
hsa-miR-31-5p, hsa-miR-496, hsa-miR-3685, hsa-miR-4291, hsa-miR-6891-5p, hsa-miR-4664-5p, hsa-miR-7845-5p, hsa-miR-920, hsa-miR-6792-3p, hsa-miR-4292, hsa-miR-454-3p, hsa-miR-7162-3p, hsa-miR-624-5p, hsa-miR-1249-5p, hsa-miR-548x-5p, hsa-miR-4469, hsa-miR-663a, hsa-miR-365b-5p, hsa-miR-6780b-5p, hsa-miR-548i, hsa-miR-5000-5p, hsa-miR-6768-3p, hsa-miR-365b-3p, hsa-miR-383-5p, hsa-miR-29a-3p,
hsa-miR-514a-5p, hsa-miR-504-3p, hsa-miR-4698, hsa-miR-6805-5p, hsa-miR-4777-5p, hsa-miR-6858-5p, hsa-miR-1307-3p, hsa-miR-6726-3p, hsa-miR-542-3p, hsa-miR-6864-3p, hsa-let-7c-3p, hsa-miR-21-5p, hsa-miR-374a-3p, hsa-miR-3672, hsa-miR-1236-3p, hsa-miR-3127-3p, hsa-miR-3202, hsa-miR-3157-3p, hsa-miR-615-3p, hsa-miR-4511, hsa-miR-552-3p, hsa-miR-429, hsa-miR-6758-3p, hsa-miR-197-3p, hsa-miR-4761-3p,
hsa-miR-25-5p, hsa-miR-873-5p, hsa-miR-4512, hsa-miR-4662b, hsa-miR-3614-5p, hsa-miR-4537, hsa-miR-6078, hsa-miR-3682-5p, hsa-miR-383-3p, hsa-miR-219b-3p, hsa-miR-6074, hsa-miR-889-3p, hsa-miR-570-3p, hsa-miR-6851-3p, hsa-miR-130a-5p, hsa-miR-519b-3p, hsa-miR-23c, hsa-miR-4467, hsa-miR-6769a-3p, hsa-miR-6762-3p, hsa-miR-4458, hsa-miR-4772-3p, hsa-miR-6504-3p, hsa-miR-519a-3p, hsa-miR-146a-5p,
hsa-miR-576-5p, hsa-miR-4457, hsa-miR-4717-3p, hsa-miR-3678-5p, hsa-miR-3605-5p, hsa-miR-525-3p, hsa-miR-4789-5p, hsa-miR-146b-5p, hsa-miR-20a-5p, hsa-miR-6765-3p, hsa-miR-1250-3p, hsa-miR-5693, hsa-miR-548ar-5p, hsa-miR-6829-5p, hsa-miR-875-5p, hsa-miR-548a-5p, hsa-miR-4328, hsa-miR-4426, hsa-miR-3619-5p, hsa-miR-6501-5p, hsa-miR-192-5p, hsa-miR-6845-3p, hsa-miR-548ae-3p, hsa-miR-3614-3p, hsa-miR-3183,
hsa-miR-342-3p, hsa-miR-4780, hsa-miR-302d-3p, hsa-miR-4424, hsa-miR-8056, hsa-miR-3074-5p, hsa-miR-16-5p, hsa-miR-6883-5p, hsa-miR-766-5p, hsa-miR-6876-5p, hsa-miR-323b-3p, hsa-miR-454-5p, hsa-miR-498-5p, hsa-miR-504-5p, hsa-miR-4435, hsa-miR-30c-2-3p, hsa-miR-302a-5p, hsa-miR-887-5p, hsa-miR-4525, hsa-miR-138-5p, hsa-miR-497-5p, hsa-miR-6875-5p, hsa-miR-148a-5p, hsa-miR-548as-3p, hsa-miR-483-5p,
hsa-miR-196b-5p, hsa-miR-7161-5p, hsa-miR-8083, hsa-miR-18b-3p, hsa-miR-568, hsa-miR-155-5p, hsa-miR-548e-5p, hsa-miR-4796-3p, hsa-miR-4691-5p, hsa-miR-3681-5p, hsa-miR-4738-3p, hsa-miR-214-3p, hsa-miR-4795-5p, hsa-miR-5572, hsa-miR-4270, hsa-miR-3686, hsa-miR-548au-5p, hsa-miR-3173-5p, hsa-miR-23b-3p, hsa-miR-6778-3p, hsa-miR-183-5p, hsa-miR-218-5p, hsa-miR-329-3p, hsa-miR-182-5p, hsa-miR-142-5p,
hsa-miR-3616-3p, hsa-miR-4673, hsa-miR-569, hsa-miR-151a-3p, hsa-miR-6783-3p, hsa-miR-15a-5p, hsa-miR-4482-5p, hsa-miR-4665-3p, hsa-miR-6867-3p, hsa-miR-3143, hsa-miR-1260b, hsa-miR-4271, hsa-miR-6727-3p, hsa-miR-522-3p, hsa-miR-543, hsa-miR-519c-3p, hsa-miR-627-3p, hsa-miR-2276-3p, hsa-miR-3622a-3p, hsa-miR-27b-3p, hsa-miR-98-3p, hsa-miR-6873-5p, hsa-miR-6736-3p, hsa-miR-152-3p, hsa-miR-6077,
hsa-miR-3658, hsa-miR-6823-3p, hsa-miR-125a-5p, hsa-miR-1178-3p, hsa-miR-8052, hsa-miR-6747-3p, hsa-miR-574-5p, hsa-miR-433-5p, hsa-miR-144-3p, hsa-miR-320a-3p, hsa-miR-3162-5p, hsa-miR-623, hsa-miR-6875-3p, hsa-miR-3150b-3p, hsa-miR-4465, hsa-miR-6838-5p, hsa-miR-4736, hsa-miR-582-5p, hsa-miR-4320, hsa-miR-6763-3p, hsa-miR-525-5p, hsa-miR-183-3p, hsa-miR-8064, hsa-miR-3612, hsa-miR-4539,
hsa-miR-3130-3p, hsa-miR-4638-3p, hsa-miR-1273h-5p, hsa-miR-3652, hsa-miR-646, hsa-miR-4749-5p, hsa-let-7f-1-3p, hsa-miR-6804-3p, hsa-miR-561-5p, hsa-miR-1267, hsa-miR-4687-5p, hsa-miR-5701, hsa-miR-6853-5p, hsa-miR-7113-3p, hsa-miR-6788-5p, hsa-miR-217-5p, hsa-miR-6789-5p, hsa-miR-4725-5p, hsa-miR-5586-3p, hsa-miR-378a-3p, hsa-miR-651-3p, hsa-miR-6748-3p, hsa-miR-7973, hsa-miR-6813-5p, hsa-miR-619-5p,
hsa-miR-622, hsa-miR-214-5p, hsa-miR-6837-5p, hsa-miR-20b-3p, hsa-miR-3606-3p, hsa-miR-5589-3p, hsa-miR-708-3p, hsa-miR-196a-5p, hsa-miR-9500, hsa-miR-96-3p, hsa-miR-4768-3p, hsa-miR-6834-5p, hsa-miR-548b-3p, hsa-miR-4420, hsa-miR-1284, hsa-miR-6868-3p, hsa-miR-6760-3p, hsa-miR-1268b, hsa-miR-1185-2-3p, hsa-miR-6859-5p, hsa-miR-98-5p, hsa-miR-4510, hsa-miR-1294, hsa-miR-3157-5p, hsa-miR-6785-5p,
hsa-miR-8068, hsa-miR-224-3p, hsa-miR-660-3p, hsa-miR-6127, hsa-miR-548am-3p, hsa-miR-4452, hsa-miR-503-5p, hsa-miR-6861-5p, hsa-miR-513a-5p, hsa-miR-6812-3p, hsa-miR-6134, hsa-miR-466, hsa-miR-4297, hsa-miR-4252, hsa-miR-3665, hsa-miR-4277, hsa-miR-6810-5p, hsa-miR-4799-5p, hsa-miR-452-5p, hsa-miR-4717-5p, hsa-miR-6890-5p, hsa-miR-6165, hsa-miR-149-5p
